GO term: UV-damage excision repair
Species: Xenopus laevis
Database: Gene Ontology annotations
Description: A DNA repair process that is initiated by an endonuclease that introduces a single-strand incision immediately 5' of a UV-induced damage site. UV-damage excision repair acts on both cyclobutane pyrimidine dimers (CPDs) and pyrimidine-pyrimidone 6-4 photoproducts (6-4PPs).
Identifier: GO:0070914
Synonyms: UV-damaged DNA endonuclease-dependent excision repair; UVDE-dependent excision repair; UVER
Parent terms: is a DNA repair; is a cellular response to UV
Aspect: biological process
Evidence codes: IDA direct assay

Genes annotated directly (1):
- xpa.L (xeroderma pigmentosum, complementation group A L homeolog): acts upstream of or within, IDA PMID:11772010
